Gene set: Myelodysplastic Syndrome
Species: Homo sapiens
Database: Harmonizome dataset DisGeNET Gene-Disease Associations
Description: Myelodysplastic syndromes are a class of syndromes which involve ineffective production (or dysplasia) of the myeloid class of blood cells.. A clonal hematopoietic disorder characterized by dysplasia and ineffective hematopoiesis in one or more of the hematopoietic cell lines. The dysplasia may be accompanied by an increase in myeloblasts, but the number is less than 20%, which, according to the WHO guidelines, is the requisite threshold for the diagnosis of acute myeloid leukemia. It may occur de novo or as a result of exposure to alkylating agents and/or radiotherapy. (WHO, 2001) (Experimental Factor Ontology, EFO_0000198)
Link: https://www.disgenet.org/browser/0/1/0/C1268964
Set type: disease
Association: gene-disease associations curated from genetic association studies
Measurement: genetic association by data aggregation from genome-wide association and other genetic association studies

Genes (47):
IL12B, IL3, CSF1R, S100A8, TP53, GFM1, KMT2A, HMMR, EPO, LARP1, FANCB, ANXA5, F2R, JAK2, CD34, CD14, PSMA1, TRAF6, CCR7, FLI1, RARS1, MSX2, RPS14, THOP1, SPARC,
MECOM, CSF3, IRF1, RUNX1, ATOX1, GLRA1, KLF1, SETBP1, CD74, GATA2, MYD88, EGR1, CEBPA, KITLG, NPM1, FGF1, IL5, CSNK1A1, CSF2, ATXN1, ARHGAP26, SH3TC2
